# peptidyl-proline dioxygenase activity

Organism: Homo sapiens
Source: Gene Ontology annotations
Aspect: molecular function
Evidence codes: IBA biological aspect of ancestor; IDA direct assay; IEA electronic annotation; TAS traceable author statement

Catalysis of the reaction: peptidyl L-proline + 2-oxoglutarate + O2 = peptidyl hydroxy-L-proline + succinate + CO2.

Genes annotated directly (2):
- EGLN1 (egl-9 family hypoxia inducible factor 1): enables, TAS PMID:16956324
- OGFOD1 (2-oxoglutarate and iron dependent oxygenase domain containing 1): enables, IDA PMID:24550447; IBA; IEA

Further genes annotated to more specific terms (10):
- P4HTM (prolyl 4-hydroxylase, transmembrane)
- EGLN2 (egl-9 family hypoxia inducible factor 2)
- P4HA1 (prolyl 4-hydroxylase subunit alpha 1)
- EGLN3 (egl-9 family hypoxia inducible factor 3)
- P4HB (prolyl 4-hydroxylase subunit beta)
- P4HA2 (prolyl 4-hydroxylase subunit alpha 2)
- P3H2 (prolyl 3-hydroxylase 2)
- P3H3 (prolyl 3-hydroxylase 3)
- P3H1 (prolyl 3-hydroxylase 1)
- P4HA3 (prolyl 4-hydroxylase subunit alpha 3)

Identifier: GO:0031543
Parent terms: is a 2-oxoglutarate-dependent dioxygenase activity; is a catalytic activity, acting on a protein
Child terms with annotated genes: procollagen-proline dioxygenase activity (7); peptidyl-proline 3-dioxygenase activity (4); peptidyl-proline 4-dioxygenase activity (8)
